tubulin complex
Rattus norvegicus, Gene Ontology annotations

A heterodimer of tubulins alpha and beta that constitutes the protomer for microtubule assembly.

Identifier: GO:0045298
Parent terms: is a protein-containing complex; part of cytoskeleton
Aspect: cellular component
Evidence codes: ISO sequence orthology; ISS sequence or structural similarity

Genes annotated directly (1):
- Mapt (microtubule-associated protein tau): part of, ISS; ISO
